# ubiquitin-dependent protein catabolic process

Organism: Homo sapiens
Source: Harmonizome dataset GO Biological Process Annotations 2025
Set type: biological process
Association: gene-biological process associations from curated gene annotations
Measurement: association by literature curation

The chemical reactions and pathways resulting in the breakdown of a protein or peptide by hydrolysis of its peptide bonds, initiated by the covalent attachment of a ubiquitin group, or multiple ubiquitin groups, to the protein. (Gene Ontology, GO_0006511)

Genes (456):
FBXW11, UBE2R2, IVNS1ABP, GSK3B, FEM1B, UBR1, USP44, NFE2L2, UBAP1L, FBXW4, FBXW7, OTUD7B, USP28, PSMA6, UBE2A, KBTBD12, KLHL28, PML, NUB1, RNF115, MARCHF6, UBAP1, PRAMEF18, UBE2G1, BFAR,
PRAMEF19, BMAL1, KCTD2, HERPUD1, CTNNB1, RBX1, KLHL5, SPSB2, RNF146, FBXL22, CARD16, LRRC75A, CBL, PPP2R5C, ANKIB1, TRIM3, SEM1, AMFR, MVB12B, ZFAND2A, KLHL25, UBQLN4, NHLRC3, ZNRF3, CHMP2B,
TAF1, RAD23B, KLHL1, UBXN2A, PRAME, RNF215, KLHL29, RPGR, CSNK1A1, PSMA5, RNF185, FAF1, RNF213, APPBP2, TOPORS, PRAMEF4, UBE2I, VPS28, HECW1, UCHL1, NSFL1C, PRAMEF33, PEX10, RNF114, UBXN1,
RNF25, KLHL17, DTL, UBE2G2, RMND5A, PSMC1, HECTD3, RNF128, KLF1, CHMP2A, RBBP6, XBP1, PRAMEF6, GET4, PSMB7, BAG6, HERC5, UBA1, KIF14, PSMC4, PSMB1, PSMB11, MVB12A, PSMB8, HACE1,
ATXN3, CDC23, ARRB2, HERC3, PSMA2, RNF149, FBXL19, BIRC2, KBTBD8, PSMD13, PCBP2, RMND5B, GSK3A, VPS37A, MAEA, KLHL8, KLHL4, ADRM1, ATE1, UBE2L6, CHMP5, KBTBD2, PRAMEF5, RNF6, RNF19B,
ASB9, SQSTM1, UBE2J2, VPS4A, UBXN2B, NTAN1, PSMB9, KCTD17, TMEM129, FBXO45, FBXW5, UBL7, WDR81, KLHL35, TBL1XR1, KLHDC2, PSMF1, PRAMEF8, TTC3, UBE3B, CHMP1A, RFFL, VHL, PEX12, FBXO4,
SOCS2, PCNP, UBE2S, ARIH1, FBXO8, PSMD3, PSMA7, ANKRD9, VPS37D, UBE4B, PRAMEF10, PSMD7, RNF187, TRIM25, PRAMEF17, SPSB4, KLHL12, UBE2K, RNF40, BTRC, ARIH2, SIRT1, KLHL6, RNF123, KBTBD6,
KLHL2, ZNRF2, USP33, PRAMEF11, DCAF11, MDM2, PSMD1, PSMA1, NDFIP2, RNF125, DCAF1, RNF26, KLHL24, KBTBD7, UBE2E1, CUL1, LIAT1, KLHL15, KCTD10, ZSWIM8, RNF130, KAT5, SYVN1, UBE2L5, PSMD6,
NHLRC1, PRAMEF7, UBR2, ASB1, KLHL27, PRAMEF12, CHFR, TRIM45, RHOBTB3, PRAMEF22, PSMD9, FEM1C, DTX3L, KCTD6, KCMF1, SPOPL, PSMC2, PSMD11, UBQLN2, RNF19A, UBE2D2, VPS37B, PSMD4, PSMA4, SHARPIN,
KLHL10, PJA2, HERC6, KLHL40, ZRANB1, FBXO7, TRIM28, FBXL17, UBE2L3, HUWE1, TRIM71, UBE2C, ZFAND2B, RC3H1, MYLIP, CDC34, SLC25A23, SIAH1, RNF167, RNF14, RNF7, KCTD13, UBE2D3, UBE2U, RLIM,
RNF103-CHMP3, SIAH2, AXIN1, KEAP1, OTUD7A, TNFAIP1, TOM1L1, RNF8, UBE3A, HECW2, WWP2, AMBRA1, PSMD2, DCAF13, RC3H2, AFG2B, WDR26, FBXO22, MMACHC, RBCK1, TBL1X, RAD23A, TRIM31, UBR4, CHMP4C,
FBXO21, FBXO10, UBQLN3, RNF13, CHMP7, PTPN23, PSMB6, ZNRF4, KLHL42, RNF148, USP17L24, ITCH, AXIN2, VPS4B, TRPC4AP, UBXN11, CHMP1B, PSMD12, FBXO11, UHRF1, RNF34, CNOT4, CLOCK, TSG101, NEDD4,
KLHL7, TRIM26, MIB1, ELOC, SIAH3, GID8, ASB2, RNF144B, TRIP12, RNF139, TRIM2, TOLLIP, KLHL18, RNF216, KLHL22, SMURF2, CCIN, PSMC3, PSMB4, OTULIN-DT, TRIM9, SIRT2, TRIM32, UBE2B, PELI1,
DDB1, UBE2H, MAGEF1, EDEM1, RNF217, FBXL7, CUL3, RNF122, OS9, AREL1, WDR91, CUL4A, KLHL20, AGAP3, KLHL21, PSMB3, PPP1R11, PRAMEF15, ANAPC11, TRIM13, PRAMEF1, MTA1, KLHL30, NEDD4L, ASB11,
TNFAIP3, RNF133, RNF168, UBE3D, FBXO9, ARK2N, UBE2N, PLAA, PRAMEF13, CUL5, VCP, CHMP4B, RNF145, SMURF1, RNF43, SKP1, SPSB3, FBXL4, UBR5, FBXL14, RNF11, UFD1, SH3BGRL, CCAR1, PRAMEF26,
RNF166, PSMA3, UBE3C, KBTBD3, UBE2W, RNF150, UXT, ARRDC1, SOCS4, ATXN3L, KLHL3, KLHL38, KLHDC3, KCTD21, USP9X, SPSB1, PSMC6, PINK1, ERCC8, RNF186, UBR3, CRBN, NPLOC4, ZNRF1, UBQLNL,
PSMB2, ARMC8, UBD, PRAMEF2, DTX4, PRAMEF20, ARRB1, COPS3, UBE2D1, UBL4A, DNAJB2, PRAMEF14, GID4, RNF144A, PSMA8, PSMD14, UBA6, WWP1, VPS37C, NDFIP1, KLHL41, PSMB10, RNF5, HERC4, LOC122513141,
DDIT3, KLHL23, CHMP6, GAN, SPOP, RCHY1, TBX21, PRAMEF9, NEDD8, RNF20, RNF126, PSMB5, IFI27, RNF111, MKRN2, UBXN7, KCTD5, PROC, TRIM72, CUL7, KLHL11, DCST1, PSMC5, LNX1, PRKN,
UBE2D4, FBXW8, STUB1, PSMD8, RNF4, UBQLN1

Link: http://amigo.geneontology.org/amigo/term/GO:0006511
